# normal punctate nuclear protein localization

Organism: Schizosaccharomyces pombe
Source: PomBase single-locus phenotype annotations

A cell phenotype in which a protein that is localized normally (i.e. indistinguishably from wild type) to discrete regions in the nucleus, visible as foci or dots by microscopy.

Genes whose perturbation gives this phenotype (7):
- raf1 (CLRC ubiquitin ligase complex WD repeat subunit Raf1/Dos1): raf1+ (wild_type, Overexpression, microscopy) PMID:41501458
- red1 (protein Red1): red1delta (deletion, microscopy) PMID:26942678
- mmi1 (YTH family RNA-binding protein Mmi1): mmi1-Y466F (amino_acid_mutation, Overexpression, microscopy) PMID:33536434; mmi1-Y352F (amino_acid_mutation, Overexpression, microscopy) PMID:33536434
- clr2 (SHREC complex subunit Clr2): clr2-E22 (unknown, Not assayed or wild type, microscopy) PMID:8937982
- clr3 (class 2 histone deacetylase Clr3): clr3-E26 (unknown, Not assayed or wild type, microscopy) PMID:8937982
- clr1 (SHREC complex intermodule linker subunit Clr1): clr1-5 (unknown, Not assayed or wild type, microscopy) PMID:8937982
- pcf1 (histone H3-H4 chaperone, CAF assembly factor (CAF-1) complex subunit A Pcf1): pcf1-deltaWHD (partial_amino_acid_deletion, Not assayed or wild type, microscopy) PMID:38376141

Identifier: FYPO:0004910
Synonyms: normal punctate nuclear protein localisation; normal punctate nuclear protein localization during vegetative growth
Parent terms: is a normal protein localization to nucleus during vegetative growth
